# mitochondrial RNA processing

Organism: Sus scrofa
Source: Gene Ontology annotations
Aspect: biological process
Evidence codes: IBA biological aspect of ancestor; IEA electronic annotation

The conversion of a primary RNA molecule transcribed from a mitochondrial genome into one or more mature RNA molecules; occurs in the mitochondrion.

Genes annotated directly (1):
- FASTKD5 (FAST kinase domains 5): involved in, IBA; IEA

Genes annotated directly: involved in, IBA (4):
- FASTKD3 (FAST kinase domains 3)
- FASTKD1 (FAST kinase domains 1)
- FASTKD2 (FAST kinase domains 2)
- FASTKD4 (FASTK mitochondrial RNA regulator 4)

Further genes annotated to more specific terms (21):
- TRMT61B (tRNA methyltransferase 61B)
- LRPPRC (leucine rich pentatricopeptide repeat containing)
- ANGEL2 (angel homolog 2)
- TRMU (tRNA mitochondrial 2-thiouridylase)
- MTO1 (mitochondrial tRNA translation optimization 1)
- TRMT10C (tRNA methyltransferase 10C, mitochondrial RNase P subunit)
- TRMT5 (tRNA methyltransferase 5)
- SLIRP (SRA stem-loop interacting RNA binding protein)
- ELAC2 (elaC ribonuclease Z 2)
- PNPT1 (polyribonucleotide nucleotidyltransferase 1)
- TRNT1 (tRNA nucleotidyl transferase 1)
- CDK5RAP1 (CDK5 regulatory subunit associated protein 1)
- TRIT1 (tRNA isopentenyltransferase 1)
- PRORP (protein only RNase P catalytic subunit)
- ANGEL1 (angel homolog 1)
- MTPAP (mitochondrial poly(A) polymerase)
- RPUSD4 (RNA pseudouridine synthase D4)
- TRUB2 (TruB pseudouridine synthase family member 2)
- SUPV3L1 (Suv3 like RNA helicase)
- HSD17B10 (hydroxysteroid 17-beta dehydrogenase 10)
- GTPBP3 (GTP binding protein 3, mitochondrial)

Identifier: GO:0000963
Parent terms: is a RNA processing; is a mitochondrial gene expression; part of mitochondrial RNA metabolic process
Child terms with annotated genes: mitochondrial RNA 5'-end processing (4); mitochondrial RNA 3'-end processing (9); mitochondrial mRNA processing (3); mitochondrial tRNA processing (14); mitochondrial mRNA polyadenylation (4); mitochondrial polycistronic RNA processing (1)
